# abnormal temporal memory

Organism: Mus musculus
Source: Mouse Genome Informatics, Mammalian Phenotype annotations of single-gene genotypes

anomaly in the ability to recall temporal events and stimuli

Genes whose perturbation gives this phenotype (4):
- Foxo6 (forkhead box O6): Foxo6<tm1Abru>/Foxo6<tm1Abru> PMID:23222102
- Creb1 (cAMP responsive element binding protein 1): Creb1<tm1Gsc>/Creb1<tm1Gsc> PMID:7923378
- Grin2b (glutamate receptor, ionotropic, NMDA2B (epsilon 2)): Grin2b<tm1.1Jwhe>/Grin2b<tm1.1Jwhe> PMID:22234183
- Tet1 (tet methylcytosine dioxygenase 1): Tet1<tm1.1Gxu>/Tet1<tm1.1Gxu> PMID:23770080

Further genes annotated to more specific terms (232):
Aadacl4 Aak1 Abi2 Adarb2 Adcyap1r1 Add2 Adnp Amph Ap4e1 App Arc Arx Asns Atad2b Atp1a3 Atp6v1b2 Atrx Auts2 Babam1 Bbs4 Bdnf Bex3 Braf Brd7 Btbd9
Btg1 Bud13 C1ql3 C3 Cacna1c Cacna2d1 Cacnb3 Camk2a Camk2b Camk4 Camkk1 Carf Cartpt Caskin1 Ccdc88a Cdc14b Cdkl5 Cebpd Chrm3 Chrna2 Clip2 Comt Cpeb3 Cpne6 Crbn
Crebbp Crem Ctnnb1 Ctnnd2 Cyp21a1 Dcaf11 Dcdc2a Del(16Dgcr2-Hira)3Aam Dele1 Dipk1c Disc1 Dlg4 Drd1 Dtnbp1 Efna3 Egr1 Ehmt1 Eif2ak4 Eif4g1 Epha6 Esr2 Fabp7 Fez1 Fgf13 Ftsj1
Fuca1 Fzr1 Gabbr2 Gabra2 Gabra5 Gabrb3 Gabrd Gatad2b Git1 Gmppa Gnai1 Gnpat Gpr75 Gpr85 Gria1 Grik2 Grin2a Grm1 Grm5 Grm7 Grn Gsk3b Hdac2 hipr Hmbox1
Homer1 Hspa4 Il1r1 Il2ra Il6 Insyn1 Itm2b Itsn1 Jade2 Kalrn Kansl1 Kcnab2 Kcnh3 Kcnip3 Kcnn2 Kcnt1 Kcnt2 Kctd16 Kdm5c Kif17 Kif4 Kl Klf9 Kmt2d Ksr1
Lhx8 Lrfn2 Lrp8 Lrrn4 Lrrtm1 Map2 Mapk1 Mapt Marchf3 Matr3 Mecp2 Mmp9 Ms4a4a Myt1l Nab2 Nat8l Nbea Ncor1 Nexmif Nlgn2 Nlgn3 Nos3 Npas2 Npsr1 Npy2r
Nqo2 Nrep Nrgn Nrn1 Nsmf Pcdh9 Pcdha Pgap4 Pgbd5 Phf6 Phf8 Plaat5 Plat Pogz Ppp1r2 Ppp4c Prex1 Prkab1 Prkcb Prkcg Psen1 Ptchd1 Ptprz1 Rab19 Rai1
Rasgrf1 Rasgrp3 Rgs14 Rimkla Rnf103 Rnf19a Rps23rg1 Rps6ka3 Ryr3 Scn1a Serac1 Shank3 Shisa7 Slc17a7 Slc25a18 Slc2a1 Slc6a1 Slc6a8 Slc8a2 Sorbs2 Sox2 Sp4 Spire1 St8sia2 Stx1a
Syt4 Tafa2 Tcf4 Thra Tmem108 Tmem225 Tmem35a Tmod2 Tmprss2 Tmtc2 Trpv1 Tsc2 Tspan7 Tsx Tubg1 Ubd Ube2a Ube3a Ubl7 Ubqln4 Uhrf2 Upf3b Vdac3 Vgf Vldlr
Wwc1 Ythdf1 Ywhaz Zbtb20 Zdhhc5 Zfp804a Zic2

Identifier: MP:0001468
Synonyms: temporal memory abnormalities
Parent terms: is a abnormal learning/memory/conditioning
Child terms with annotated genes: abnormal contextual conditioning behavior (205); abnormal short-term object recognition memory (11); abnormal long-term object recognition memory (41)
